Transcription factor: CUX1 (cut like homeobox 1)
Species: Homo sapiens
Database: ChEA3 tissue library, urinary
Content: genes co-expressed with the factor in samples of this tissue

Co-expressed genes (300):
RERE, TSHZ1, SMAD7, TNRC6C, IGF1R, ITPR1, ZMIZ1, PTPRD, CPEB4, MAF, PRPF40B, NTRK1, CREBBP, THRA, FOLH1, TNRC6A, AHCYL2, RGL1, HDAC5, SLC27A2, NR2F2, RP11-54I5.1, AC006116.22, TTBK1, RNF44,
GSTT2B, ACOT12, SMARCA2, SIK3, GAS2, ARID1A, AIMP1P1, PTMAP1, TOMM20P2, TBL1Y, RP11-482L11.1, MYO18A, AHCYP7, SETBP1, PAICSP2, VDAC1P10, ALDH7A1P3, GGT3P, IQSEC2, PSMC1P10, VDAC1P2, CLUHP6, MBD6, RP11-451J24.1, C1QBPP2,
RP11-438O11.1, RP11-42O15.2, SUCLG2P2, C1DP2, RP11-434I12.5, EEF1A1P27, RP5-1041C10.3, RP11-549B18.3, CYCSP48, GGTLC2, HSPD1P8, NDUFAF4P1, RP11-265B8.5, RP11-286H14.4, SLC4A4, RP11-967K21.2, ASS1P5, CBX3P5, CTD-2102P23.1, RP11-106D4.3, RP11-76H14.5, RP11-216M21.9, VWA8P1, RP11-214N15.5, FCF1P4,
AC079305.5, ENTR1P2, CTD-2533K21.1, CYCSP42, RP11-680L20.1, SEPHS2P1, CD300E, RP3-406A7.1, AC000077.2, RP11-471G13.2, TUBB4BP7, RP11-92C4.4, RP11-481K9.4, DNAJC19P9, HMGB1P12, RPL36AP21, VTI1BP1, ATP6V1E1P1, RAB1C, RP11-305L7.5, HMGN2P22, COPS5P1, RP11-6F2.3, AC026271.5, PEBP1P2,
TECRP2, PA2G4P2, RP11-359B20.1, RP4-800M22.1, CHCHD3P3, RP1-136J15.5, SULT1D1P, SNAP23P1, CTC-448F2.3, CTD-2122P11.1, NUS1P1, SLC9A3P1, CHCHD3P1, RPL29P24, ELFN1, KB-1205A7.1, AC105402.3, CTD-2061E19.1, BTF3L4P3, RP11-603K19.1, RP11-369G6.2, GPR137B, AC079753.5, PHF21A, HNRNPA1P46,
RP11-367O10.1, SNRPCP8, GK2, RP11-524L6.2, AC114755.4, MRPL2P1, RP11-759L5.2, RP11-834C11.12, RP11-267D19.2, GAPDHP65, XXBAC-B444P24.10, PSMC1P8, RP3-510O8.3, RP11-386M24.4, RP11-126D17.1, RP11-795H16.2, RP11-166J22.1, CTB-85P21.1, AC099535.4, PGAM1P2, GAPDHP63, LRP6, RPS17P2, RP11-343B5.1, HMGB3P31,
HSPA8P14, VDAC1P11, RP11-355K23B.1, NPM1P8, EEF1B2P2, SUCLA2P3, AC009502.1, CTD-2643K12.1, AP1B1P2, UBBP4, BTF3P7, RP11-804H8.5, AC108039.1, RP11-329A14.2, EEF1DP5, AC018442.1, ABCF2P1, GSTA7P, FTH1P2, ATP5F1BP1, AC092569.2, HNRNPH1P2, RP1-319M7.2, HSPA1L, RPL7AP60,
RP1-232L22__B.1, CCT5P2, EIF3LP2, RP11-389O22.4, RP13-347D8.1, NECAP1P1, ABHD17AP4, RP1-146I3.1, RP11-543B16.2, DPH3P1, GAPDHP44, PTBP1P, TARDBPP1, IMMTP1, AC087499.5, FTH1P5, AFG3L2P1, RPS8P3, NUTF2P6, HNRNPA3P16, RPL17P51, AK4P3, SBF1P1, GPHN, USP8P1,
AHCYP5, RP11-467L13.4, RPS7P6, SNX6P1, RPL7L1P12, PMPCAP1, CTD-2538A21.1, RPL30P14, ZNF827, HNRNPA1P43, SLC25A5P8, VTI1BP3, HSPD1P2, PSMA6P1, RP5-836E8.1, RPL34P33, RP11-379K17.5, RP11-204K16.1, AC083862.6, COP1P1, RP11-129H15.4, RANP4, MTHFD1P1, RP6-218J18.2, RPS4XP3,
RP3-507I15.1, RP11-322A17.1, RP6-29D12.3, EIF5P1, ARL6IP1P1, RP11-585F1.8, RP5-1158E12.2, RPL17P20, RP11-58A17.2, RP13-75G22.1, RP11-313E4.1, RP3-514P16.1, TNPO1P3, GAPDHP51, RP11-958J22.2, RP11-229A12.2, RPL35P5, NUCKS1P1, RP4-775C13.1, HNRNPA3P2, SUB1P1, RP5-934G17.6, RP11-829H16.2, RP4-791C19.1, PHOX2A,
PABPC1P10, RP11-672L10.5, HNRNPA1P18, ST13P18, RP11-490K7.1, BTF3P9, RP11-32B5.1, AC017079.3, AC111200.7, RP11-746M1.8, RP1-91J24.1, PGK1P2, TLK1P1, RP11-252I13.1, DPP3P1, F7, ASS1P6, PICALM, EIF3LP3, CPEB3, FHIP1B, RPS7P11, AC005534.6, PA2G4P1, RPS15AP9,
RP11-396C23.3, RPL7AP66, RPL4P3, RP11-344L21.1, EEF1A1P17, RPL7AP38, RPLP1P11, RP11-388B24.4, RP11-397E7.2, UBE2NL, BRD1, RIOK3P1, RP11-51O6.1, DHX9P1, ATP5F1AP7, AC006445.6, TCP1P1, AC016716.1, COX6CP16, RP11-347H15.2, NPM1P49, RPSAP28, RP11-164N20.2, RP4-580O19.2, NPM1P43
